Relations of Homo sapiens RGCC in curated interaction databases, through Pathway Commons

RGCC interacts with AKT1 (IntAct/BioGRID) [PMID 19162005]; CARS2 (IntAct/BioGRID) [PMID 26186194, 28514442, 33961781]; CDK1 (IntAct/BioGRID/HPRD) [PMID 11687586, 19162005]; PLK1 (BioGRID) [PMID 17146433]; SMAD2 (BioGRID) [PMID 21990365]; SMAD3 (BioGRID) [PMID 21990365]; TLN1 (IntAct/BioGRID) [PMID 26186194, 28514442, 33961781]; TLN2 (IntAct/BioGRID) [PMID 26186194, 28514442, 33961781]; TRAF7 (IntAct/BioGRID) [PMID 26186194, 28514442, 33961781]; VASP (BioGRID) [PMID 33961781].